Organism: Schizosaccharomyces pombe
Source: Gene Ontology annotations
Aspect: molecular function
Evidence codes: IEA electronic annotation; ISS sequence or structural similarity

Genes annotated directly (1):
- cbr1 (cytochrome b5 reductase): enables, IEA; ISS

GO term: cytochrome-b5 reductase activity, acting on NADH
Catalysis of the reaction: 2 Fe(III)-[cytochrome b5] + NADH = 2 Fe(II)-[cytochrome b5] + NAD+ + H+.
Identifier: GO:0090524
Parent terms: is a cytochrome-b5 reductase activity, acting on NAD(P)H
